Organism: Mus musculus
Source: miEAA, NPInter mature

microRNAs (18):
- mmu-miR-124-3p
- mmu-miR-140-3p
- mmu-miR-181a-5p
- mmu-miR-181b-5p
- mmu-miR-181c-5p
- mmu-miR-181d-5p
- mmu-miR-188-3p
- mmu-miR-1933-3p
- mmu-miR-1938
- mmu-miR-1970
- mmu-miR-28a-3p
- mmu-miR-467a-3p
- mmu-miR-467b-3p
- mmu-miR-467d-3p
- mmu-miR-467e-3p
- mmu-miR-669f-3p
- mmu-miR-669m-3p
- mmu-miR-708-3p

microRNA set: Med25
